Organism: Homo sapiens
Source: Enrichr library Rummagene signatures
Set type: gene sets mined from supplementary tables of open-access papers
Resource: https://rummagene.com/

Labelled up (285):
CRMP1, INHBB, SLC7A11, GSDME, BCAM, KRT10, AGRN, TUBB3, CCL22, YDJC, UBE2C, ADAM12, SQLE, ACSS1, B4GALNT3, CBS, EPB41L4B, TBC1D31, AURKB, SEMA3C, ENO2, CENPM, SLC52A1, PDE7A, KIF26B,
SERPINB7, POU3F1, PLAUR, SOX21, BOK, CYP4F11, TMEM132A, MPHOSPH6, CBARP, PLAG1, TSPAN13, COL10A1, ACOT7, IRX2, ECE2, SLC16A3, PSMG3, PMEPA1, GCLC, FST, SOCS1, POSTN, ZNF707, WFDC5, TREM2,
WNT10A, MTSS1, CGAS, PYCR3, PLXNA1, HSD17B1, VEGFA, CFAP251, PTK7, SERINC2, ADGRG1, S100A7P3, IRX3, NEIL3, PYCARD, STEAP3, SLC38A5, E2F7, ADAM8, TTPAL, INHBA, LAMA3, GALNT6, RNF152, SEC14L2,
KCNK7, TFCP2L1, TIGD5, FOXM1, MMP1, KDELR3, ODC1, PLOD3, DUSP10, FBXO27, PHLDA2, FBXL8, CEP55, COL4A5, IL4I1, TPBG, SCN9A, NETO2, IMPDH1, PARD6B, ITPRID2, AKR1C1, AKR1C2, KLF7, RANBP1,
BPGM, ITGB4, TRPV3, ATP13A2, PLPP2, TNK1, HSPA12A, SLC52A2, LRWD1, ARHGAP8, TENM2, ATP12A, NDRG4, TNFRSF12A, SDC4, KCNK10, PC, CELSR3, DNAJC2, HOXD10, MTBP, KIF26A, OASL, CASK, SLC35A2,
FAT1, TNS4, LRFN4, PLK1, FOXE1, MMP10, CCNE1, RBP1, TMEM208, G6PD, SCPEP1, ANO1, HAP1, AHNAK2, DCBLD1, CLCN2, CSPG4, ARSJ, KLRG2, BAIAP2L2, NKD2, PLAU, APMAP, GABRE, CEBPB,
EDIL3, CBX6, GOLGA7B, SMOX, CHST2, CA2, PLEK2, IGF2BP2, ST6GALNAC2, COL11A1, TMEM63C, FHDC1, SLC7A8, S100A7A, FANCE, ADAMTS14, NECAB3, SCN8A, SLC2A9, FOXC1, CD2AP, PTHLH, ARAP3, PPP1R14C, SACK1A,
GPC1, CRACR2A, MMP15, FADS1, DTYMK, ATP1B3, AKR1B10, DSG2, RGS20, SLC33A2, MET, AKR1C4, TBC1D24, PIMREG, B4GALNT1, WNT9A, KRT75, ITGAX, DNMT3B, AKR1C3, CTSV, MMP3, TTYH3, DARS2, CHPF,
KCNK1, SPP1, KLK9, EFNB1, ADAP1, TNFRSF18, LAPTM4B, SLC11A1, CTSL, TM4SF19, CKB, SLC2A6, COL7A1, PAQR4, TMEM45A, SHISAL1, PTPRZ1, TRIB3, HMGA2, TOP1MT, TP73, NDUFAF6, FBXO2, SLC16A1, ACP5,
SLC35E4, GSDMA, COL4A6, MRPL13, CYP4F2, HSD17B2, LAMC2, AFAP1L2, MMP11, DDIT4, CHTF18, DDX28, SDF2L1, PKMYT1, SLC7A5, EPHB4, SOX15, ZNF469, CYB5R2, CTHRC1, ITGB8, SLC6A2, EPHB2, PYGB, CELSR1,
CEP72, SLC2A1, CALML5, WNT7B, MMP12, GPNMB, CYP27B1, SPNS1, BID, RTN4R, HAS3, IRX4, CLDN1, ETV4, TFRC, SERPINE1, KCTD11, SAPCD2, ABCA12, FSCN1, S100A7, AKR1B15, SLC17A9, RTN4RL1, SLC28A3,
FBXO41, GPRIN1, ADORA2B, SLC4A3, SLC3A2, CYP4F12, ARHGEF16, SHANK2, ITGA6, CDCA3

Set: PMC2824832-pone.0009317.s011.xls-Sheet1-300 Most Up-Regulated
Study: PMC2824832
